# MP_ABNORMAL_SUSCEPTIBILITY_TO_WEIGHT_GAIN

Organism: Mus musculus
Source: MSigDB 2026.2.Mm, Mammalian Phenotype Ontology

anomaly in body weight over time when compared to the average increase in weight on the same diet, with equal energy (calorie) intake

Members (310):
2010003K11Rik, a, Abcg1, Abhd11, Abhd6, Acot11, Adam29, Adcy3, Adig, Adipoq, Adipor1, Adipor2, Adra1b, Adrb3, Aebp1, Agtr2, Ahnak, Ahsg, Aida, Akr1b7, Akt1, Akt2, Alkal2, Alkbh7, Alms1,
Ank2, Apoc3, Apoe, Apol6, Arhgef11, Arid5b, Arrdc3, Arv1, Atp5if1, Atxn2, Bbs12, Bbs4, Bcat2, Bco1, Bdnf, Becn2, Bmal1, C1ql4, C1qtnf1, C2cd5, Cacna1b, Cacna1g, Camkk2, Cartpt, Cav1,
Cbl, Ccar2, Ccdc80, Ccdc92, Ccl2, Celf4, Cers6, Ces1g, Chchd4, Cidec, Clock, Clpp, Clspn, Clstn3, Cmklr2, Cnot3, Cnot6l, Cnpy2, Cnr1, Col1a1, Col5a3, Cpt1c, Crbn, Creb3, Crebbp,
Crtc3, Cspg4, Ctf1, Cyp19a1, Cyp2c23, Cyp4x1, Cyth3, Ddit3, Dennd5b, Dgat1, Dip2a, Dnmt3a, Dok1, Drd3, Dusp1, Dync1h1, Eepd1, Epm2aip1, Eprs1, Esrra, Fabp2, Fabp5, Fbn1, Fdx2, Ffar4,
Fhip2b, Fndc5, Foxa3, Foxo1, Foxo6, Foxs1, Fto, G0s2, Galp, Gatm, Gcgr, Gdf3, Gfral, Ghrhr, Ghsr, Gm16364, Gpat3, Gpbar1, Gpd2, Gpr101, Gpr21, Gpr26, Gpr50, Gpr75, Gpr82,
Gt(ROSA)26Sor, Hadh, Hcrt, Hdac4, Hdc, Hif1an, Hmga2, Hmgcs2, Hrh3, Hsd11b1, Hspa12a, Htr2c, Igf2bp2, Ikbke, Il18, Il1r1, Impact, Inpp5k, Inppl1, Irx3, Itprid2, Kcna3, Kcnj11, Kdm3a, Kmt2d,
Lclat1, Lcn2, Lcorl, Ldah, Ldlr, Leap2, Lep, Lepr, Letmd1, Lipe, Lncenc1, Lnpep, Lrp3, Lrp6, Lrrc8c, Lta, Lyplal1, Maf1, Mapk13, Mapk8, Mark2, Mark3, Mark4, Mboat4, Mc3r,
Mc4r, Mchr1, Mecp2, Mfsd2a, Mgat4a, Mir10b, Mir378a, Mmp19, Mogat2, Mpzl3, Mrap2, Mtm1, Ncoa3, Ncor1, Ncor2, Nhlh2, Nlrp3, Nmur2, Noct, Nos3, Npbwr1, Npc1l1, Npffr2, Npy5r, Npy6r,
Nr1h4, Nr2c2, Ntrk2, Oma1, Opa1, Or12d17, Or4m1, Osmr, Otud3, P2ry14, Paqr9, Pask, Pcna, Pcsk1, Pde10a, Pgf, Phb2, Pik3c2a, Pik3c2g, Plaat1, Plaat3, Plin1, Plin2, Plppr5, Pnlip,
Pnliprp1, Pnrc2, Pomc, Pon3, Ppa1, Ppara, Pparg, Ppargc1a, Ppp1r3a, Ppp1r3g, Prcp, Prdx5, Prkab1, Prkab2, Prkag2, Prkar2b, Prlh, Prlhr, Prox1, Ptgs2, Ptpn1, Ptpn11, Pyy, Pzp, Ranbp2,
Rapgef3, Rcan2, Rln3, Rmi1, Robo4, Rock2, Saa3, Samd4, Sat1, Scd1, Scg3, Sdc3, Selenom, Selenon, Serpina3c, Sertad2, Sgms2, Sik3, Sim1, Sirt3, Sis, Slc13a5, Slc25a24, Slc25a25, Slc27a5,
Slc30a8, Sln, Slurp1, Smim20, Snap25, Socs3, Sqstm1, Sra1, Sst, Tbc1d1, Tchp, Terf2ip, Tlr5, Tmem126b, Tmem18, Tnf, Traj18, Trim72, Trp53inp1, Trpc4ap, Trpv1, Tub, Tusc2, Ubb, Ucp1,
Vcp, Wdr13, Wrn, Xaf1, Zbtb22, Zc3h4, Zeb1, Zfand5, Zfp217, Zmpste24

Exact source: MP:0011117
